Organism: Mus musculus
Source: Mouse Genome Informatics, Mammalian Phenotype annotations of single-gene genotypes

Genes whose perturbation gives this phenotype (6):
- Akap4 (A kinase anchor protein 4): Akap4<tm1Eddy>/Y PMID:12167408
- Ddhd1 (DDHD domain containing 1): Ddhd1<tm1.1Katn>/Ddhd1<tm1.1Katn> PMID:24599962
- Gk2 (glycerol kinase 2): Gk2<em#Juhu>/Gk2<em#Juhu> PMID:28852571; Gk2<em#Juhu>/Gk2<+> PMID:28852571
- Gykl1 (glycerol kinase-like 1): Gykl1<em#Juhu>/Gykl1<em#Juhu> PMID:28852571; Gykl1<em#Juhu>/Gykl1<+> PMID:28852571
- Selenop (selenoprotein P): Selenop<tm2Rfb>/Selenop<tm2Rfb> PMID:17311913
- Vdac3 (voltage-dependent anion channel 3): Vdac3<em1Kei>/Vdac3<em1Kei> PMID:35228556

Phenotype: decreased sperm mitochondrial sheath size
decreased size of the sperm mitochondrial sheath
Identifier: MP:0014464
Synonyms: reduced sperm mitochondrial sheath size; small sperm mitochondrial sheath
Parent terms: is a abnormal sperm mitochondrial sheath size
